# AGGUUAU

Organism: Homo sapiens
Source: miEAA, miRBase Seed family mature

microRNAs (1):
- hsa-miR-154-5p
